# HOPS complex

Organism: Drosophila melanogaster
Source: Gene Ontology annotations
Aspect: cellular component
Evidence codes: IBA biological aspect of ancestor; IDA direct assay; IMP mutant phenotype; IPI physical interaction; ISS sequence or structural similarity; NAS non-traceable author statement

A multimeric protein complex that associates with the vacuolar membrane, late endosomal (multivesicular body) and lysosomal membranes. HOPS is a tethering complex involved in vesicle fusion.

Genes annotated directly (8):
- car (carnation): part of, IDA PMID:16046475; IMP PMID:24554766; NAS PMID:24554766; IPI with dor, UniProtKB:Q5KU39, Vps16A PMID:31194677; 1 more
- dor (deep orange): part of, IDA PMID:16046475; IMP PMID:24554766; NAS PMID:24554766; IPI with UniProtKB:Q5KU39, Vps16A, car PMID:31194677; 2 more
- lt (light): part of, IMP PMID:24554766; NAS PMID:24554766; IBA; ISS PMID:23351085
- Vps11 (Vacuolar protein sorting 11): part of, IMP PMID:24554766; NAS PMID:24554766; IBA; ISS PMID:23351085
- Vps16A (Vacuolar protein sorting 16A): part of, IDA PMID:16046475; IMP PMID:24554766; NAS PMID:24554766; IPI with dor, UniProtKB:Q5KU39, car PMID:31194677; 2 more
- Vps16B (Vacuolar protein sorting 16B): part of, IDA PMID:16046475; ISS PMID:23351085
- Vps33B (Vacuolar protein sorting 33B): part of, IDA PMID:16046475; ISS PMID:23351085
- Vps39 (Vacuolar protein sorting 39): part of, NAS PMID:24554766; ISS PMID:23351085

Identifier: GO:0030897
Parent terms: is a membrane protein complex; is a vesicle tethering complex
Child terms with annotated genes: vacuolar HOPS complex (1)
